Organism: Drosophila melanogaster
Source: FlyBase phenotype annotations (phenotypic class, or the anatomical structure affected)

Genes whose perturbation gives this phenotype (1):
- Egfr (Epidermal growth factor receptor): Egfr<top-CA> PMID:28306127; Egfr<f7> PMID:28306127

Phenotype: anterior dorsal histoblast nest abdominal 7
Bilaterally-paired histoblast nest found in the epidermis of abdominal segment 7. This nest is found in an anterior dorsal position and contains approximately 15 cells.
Identifier: FBbt:00001806
Parent terms: is a anterior dorsal histoblast nest abdominal; part of larval abdominal segment 7
